# Primary sclerosing cholangitis

Organism: Homo sapiens
Source: Enrichr library DisGeNET
Set type: genes associated with a disease
Resource: https://www.disgenet.org

Genes (129):
ABCB1, ABCB11, ABCB4, ACAD8, AICDA, AIRE, AKT1, B3GAT1, BCL2L11, BCL3, CARD9, CASP3, CCBE1, CCL25, CCR5, CD28, CD40LG, CD80, CDKN2A, CFTR, CLDN1, CLDN7, CX3CR1, DDC, DDR2,
DEFB1, DEFB4A, DEFB4B, DLAT, DLG5, EGFR, ELK1, FOXO1, FOXO3, FOXP3, FUT2, FUT3, GATD3, GATD3B, GPBAR1, GPR35, GSTT1, HAMP, HES1, HIF1A, HLA-A, HLA-B, HLA-C, HLA-DPB1, HLA-DRB1,
HLA-DRB5, HP, ICAM1, IFNG, IL10, IL13, IL1B, IL1RN, IL2, IL2RA, IL6, IRF5, ISG20, KCNH4, KCNH8, KLRC4-KLRK1, KLRK1, KRT20, LOC105369230, LSS, MADCAM1, MAPK3, MARK2, MCL1, MEFV,
MICA, MICB, MIR150, MIR506, MME, MMP1, MMP2, MMP3, MMP9, MS4A1, MST1, MST1R, MT-CO2, NANOS2, NCAM1, NEIL1, NEUROG3, NHERF1, NLRP3, NOD1, NOD2, NOS2, NOTCH1, NOTCH3, NR1H4,
NR1I2, NR1I3, PBC2, PDZD2, PDZK1, PIK3CD, PNPLA3, PRDX6, PSC, PTGES, PTGS2, PTK2B, RBM45, SGSM3, SH2B3, SMAD5, STAT4, SULT2A1, TBC1D9, TCF4, TFF3, TLR4, TLR9, TNF, TNFAIP6,
TNFSF10, TP53, UBASH3A, VDR
